# chrnd

Organism: Homo sapiens
Source: Harmonizome dataset GeneRIF Biological Term Annotations
Set type: biological term
Association: gene-biological term associations from literature-supported statements describing functions of genes
Measurement: association by literature curation

cholinergic receptor, nicotinic, delta (muscle). The acetylcholine receptor of muscle has 5 subunits of 4 different types: 2 alpha and 1 each of beta, gamma and delta subunits. After acetylcholine binding, the receptor undergoes an extensive conformation change that affects all subunits and leads to opening of an ion-conducting channel across the plasma membrane. Defects in this gene are a cause of multiple pterygium syndrome lethal type (MUPSL), congenital myasthenic syndrome slow-channel type (SCCMS), and congenital myasthenic syndrome fast-channel type (FCCMS). Several transcript variants, some protein-coding and some not, have been found for this gene. [provided by RefSeq, Feb 2012] (NCBI Entrez Gene Database, 1144)

Genes (5):
- CHRNB1 (cholinergic receptor nicotinic beta 1 subunit)
- CHRND (cholinergic receptor nicotinic delta subunit)
- RAPSN (receptor associated protein of the synapse)
- CHRNG (cholinergic receptor nicotinic gamma subunit)
- CHRNA1 (cholinergic receptor nicotinic alpha 1 subunit)
